Organism: Homo sapiens
Source: DisGeNET, curated associations
Class: Disease or Syndrome

Associated genes (11):
- IFT140 (intraflagellar transport 140): score 0.82; GENOMICS_ENGLAND, ORPHANET; 3 papers
- TTC21B (tetratricopeptide repeat domain 21B): score 0.70; CTD, GENOMICS_ENGLAND, ORPHANET; 3 papers
- DYNC2H1 (dynein cytoplasmic 2 heavy chain 1): score 0.67; GENOMICS_ENGLAND, ORPHANET; 2 papers
- DYNC2I1 (dynein 2 intermediate chain 1): score 0.62; GENOMICS_ENGLAND, ORPHANET; 4 papers
- DYNC2I2 (dynein 2 intermediate chain 2): score 0.62; GENOMICS_ENGLAND, ORPHANET; 2 papers
- IFT80 (intraflagellar transport 80): score 0.61; GENOMICS_ENGLAND, ORPHANET; 1 papers
- WDR19 (WD repeat domain 19): score 0.61; GENOMICS_ENGLAND, ORPHANET; 2 papers
- CEP120 (centrosomal protein 120): score 0.52; GENOMICS_ENGLAND, ORPHANET; 2 papers
- IFT172 (intraflagellar transport 172): score 0.50; GENOMICS_ENGLAND, ORPHANET; 1 papers
- CFAP410 (cilia and flagella associated protein 410): score 0.32; GENOMICS_ENGLAND; 2 papers
- DYNC2LI1 (dynein cytoplasmic 2 light intermediate chain 1): score 0.30; ORPHANET; 1 papers

Disease: Jeune thoracic dystrophy
UMLS: C0265275
